Organism: Xenopus tropicalis
Source: Alliance of Genome Resources disease annotations
Evidence codes: IEA electronic annotation

Associated genes (1):
- bloc1s5 (biogenesis of lysosomal organelles complex 1 subunit 5): implicated via orthology, IEA based on BLOC1S5 (Hsa)

Disease: Hermansky-Pudlak syndrome 11
A Hermansky-Pudlak syndrome characterized by mild oculocutaneous albinism in association with a moderate bleeding diathesis that has material basis in homozygous mutation in the BLOC1S5 gene on chromosome 6p24.
Identifier: DOID:0061301
Synonyms: HPS11
Parent terms: is a Hermansky-Pudlak syndrome
